PMC9215106-Table 2.xlsx-BRAF-StromalScore-DEGs-Gene BRAF
Homo sapiens, Enrichr library Rummagene kinases

Study: PMC9215106
Set type: gene sets mined from supplementary tables of open-access papers
Resource: https://rummagene.com/

Genes (892):
ABCD2, ACKR4, ACKR5, ACOT12, ACSL6, ACTA1, ACTC1, ACTG2, ACTN2, ADAM12, ADAM19, ADAM23, ADAMDEC1, ADAMTS12, ADAMTS14, ADAMTS16, ADAMTS2, ADAMTS4, ADAMTS6, ADAMTSL1, ADD2, ADGRG7, ADH1A, ADH1B, ADH1C,
ADIPOQ, ADRA2A, ADRB3, AEBP1, AGAP2, AICDA, AIF1, AIM2, AK5, ALB, ALDH1L2, AMPD1, AMPH, ANK1, ANK2, ANKRD1, ANKRD2, ANKRD33B, ANKRD35, ANKRD55, ANTXR2, ANXA8, ANXA8L1, AOAH, AOX1,
APBB1IP, APOA2, APOB, APOD, AQP3, ARHGAP15, ARHGAP25, ARHGAP30, ARHGAP9, ARHGEF6, ARL4C, ARSI, ART4, ASB2, ASB5, ASPN, ATP2A1, B4GALNT1, BARX1, BATF, BCAT1, BCL11B, BCL2L14, BFSP2, BGN,
BHLHA15, BICC1, BIN2, BIRC3, BLK, BMP8A, BMP8B, BMPR1B, BRINP3, BTK, BTLA, C1QA, C1QB, C1QC, C1QL2, C1QTNF3, C1QTNF7, C1R, C1S, C2, C6, C7, CA9, CACNA1S, CADPS,
CALB2, CALHM6, CALML3, CAMK2A, CAMK4, CAPN6, CARD11, CARMIL2, CARTPT, CASQ1, CCL15, CCL17, CCL19, CCL2, CCL21, CCL22, CCL23, CCL24, CCL4, CCL4L1, CCL4L2, CCL5, CCN4, CCR4, CCR5,
CCR6, CCR7, CCR8, CCR9, CD163, CD180, CD19, CD2, CD200R1, CD200R1L, CD207, CD247, CD27, CD28, CD38, CD3D, CD3E, CD3G, CD4, CD40LG, CD48, CD5, CD53, CD5L, CD6,
CD68, CD69, CD80, CD84, CD86, CD8A, CDH11, CDH16, CDH23, CDHR1, CDK15, CEMIP, CERKL, CFP, CGREF1, CHAT, CHRD, CHRDL1, CHRNA1, CHRNA3, CHST5, CHST6, CIBAR2, CILP, CLCA2,
CLDN11, CLEC10A, CLEC12A, CLEC4F, CLNK, CLSTN2, CMKLR1, CMKLR2, CNMD, CNR2, CNTN1, COCH, COL10A1, COL11A1, COL12A1, COL1A2, COL22A1, COL24A1, COL3A1, COL4A6, COL5A1, COL5A2, COL6A3, COL6A5, COL7A1,
CORIN, CORO1A, COX6A2, CPA1, CPA3, CPNE7, CPXM2, CR1, CR1L, CR2, CRACD, CREB3L1, CRISPLD2, CRTAM, CSF2RA, CSF3, CSRP3, CSTA, CTHRC1, CTLA4, CTRC, CTSE, CTSG, CTSK, CWH43,
CXCL1, CXCL10, CXCL11, CXCL12, CXCL13, CXCL2, CXCL3, CXCL5, CXCL6, CXCL9, CXCR2, CXCR3, CXCR4, CXCR5, CXCR6, CYBB, CYP19A1, CYP26A1, CYTIP, DAPP1, DCN, DDIT4L, DES, DIO3, DKK1,
DLX6, DMBT1, DOCK2, DOK2, DOK3, DPEP1, DPP6, DPT, DRGX, DRP2, DTHD1, DUSP26, EAF2, ECM2, EDAR, EDNRA, EGFL6, ELN, EMILIN1, EMX2, EN1, ENOX1, ENPP6, EOMES, EPHA3,
EPHA5, EPYC, ERFE, ERICH2, ERMN, EVI2A, EVI2B, EXOC3L4, EYA1, F10, F13A1, F2RL2, FABP4, FAM124A, FAM163A, FAM180A, FAM78A, FAP, FASLG, FAT3, FBLN2, FCAMR, FCER1A, FCER1G, FCGR1A,
FCGR1BP, FCGR2A, FCGR2B, FCGR2C, FCGR3A, FCGR3B, FCMR, FCN1, FCN2, FCRL1, FCRL2, FCRL3, FCRL5, FCRL6, FCRLA, FER1L6, FERMT3, FEZ1, FFAR4, FGD2, FGF10, FGF14, FGF7, FGL2, FHL2,
FKBP11, FLNC, FLT3, FMO1, FMO2, FMO3, FOLR2, FOLR3, FOXF2, FOXP3, FRMPD4, FST, FSTL4, FYB1, GAL3ST4, GAPT, GAS1, GBP5, GDF10, GDF6, GDNF, GEM, GFI1, GFPT2, GFRA1,
GJB2, GLI1, GLIPR1, GLT8D2, GMNC, GP1BA, GPA33, GPC3, GPR171, GPR174, GPR18, GPR65, GPR68, GPR87, GPSM3, GREM1, GRIA2, GRIA3, GSC, GSG1L, GSTM1, GSTM5, GTSF1, GYPC, GZMA,
GZMB, GZMH, GZMK, HAND2, HAS2, HAVCR2, HCLS1, HDC, HECW1, HGF, HLA-DOA, HLA-DOB, HLA-DQA1, HLA-DQA2, HLA-DQB1, HLA-DQB2, HMCN1, HNF1B, HORMAD1, HOXA1, HOXA3, HOXA5, HOXB2, HOXB3, HOXB4,
HOXC10, HOXC8, HP, HPR, HRH2, HS3ST2, HS3ST3A1, HS3ST3B1, HSD11B1, HTR3A, HTR7, HTRA3, IBSP, ICOS, IDO1, IDO2, IFNG, IGF1, IGF2, IGFN1, IGSF10, IKZF1, IL10, IL10RA, IL12RB2,
IL13RA2, IL16, IL1A, IL21R, IL22RA2, IL2RA, IL2RG, IL5RA, IL6, IL7R, INHBA, IPCEF1, IRAG2, IRF8, ITGA11, ITGA4, ITGAD, ITGAL, ITGBL1, ITK, IVL, JAKMIP1, JAKMIP2, JAML, JCHAIN,
KANK4, KBTBD8, KCNA1, KCNA2, KCNA3, KCND2, KCND3, KEL, KIF21B, KIRREL3, KLHL4, KLHL41, KLHL6, KRT14, KRT16, KRT17, KRT23, KRT5, KRT6A, KRT6B, KRT6C, KRT75, KYNU, L1CAM, L1TD1,
LAG3, LAMA2, LAPTM5, LAX1, LCK, LCP1, LGR5, LINGO2, LMCD1, LMOD2, LMOD3, LMX1B, LOXL1, LOXL2, LPAR3, LRP1B, LRRC15, LRRC17, LRRC55, LRRN4CL, LSAMP, LSP1, LST1, LTA, LTB,
LTF, LUM, LY6G6C, LY86, LY9, LY96, LYVE1, LYZ, MAB21L1, MARCO, MASP1, MATN3, MEGF10, MEOX1, MEOX2, MFAP4, MFAP5, MMP1, MMP10, MMP13, MMP19, MMP2, MMP3, MMP7, MMRN1,
MNDA, MPEG1, MRAP2, MRC1, MRGPRF, MS4A1, MS4A2, MS4A4A, MS4A4E, MS4A6A, MS4A6E, MSC, MSLN, MT1X, MT2A, MYBPC1, MYBPH, MYH1, MYH2, MYH7, MYL1, MYL2, MYL3, MYL4, MYLK3,
MYOM3, MYOT, MYOZ2, MYOZ3, MYPN, MZB1, NAV3, NCF1, NCF1B, NCF1C, NCF2, NCKAP1L, NCR3, NDNF, NEB, NEXN, NINJ2, NIPAL4, NKD2, NKX3-2, NLGN4X, NLGN4Y, NLRP6, NMUR2, NNMT,
NOD2, NOS1, NPPC, NPTX2, NR4A3, NRAP, NSG2, NTNG1, NTRK1, NTS, NUGGC, OBP2A, OBP2B, ODAM, OGN, OLFML1, OLFML2B, OLR1, OMD, OR2I1, ORM1, ORM2, OSR1, OSR2, P2RX1,
P2RX5, P2RY10, PAPPA2, PAPSS2, PAX5, PCDH19, PCOLCE, PCOLCE2, PCSK1, PCSK9, PDCD1, PDE3B, PDGFRA, PDLIM3, PDPN, PDZRN3, PI15, PI16, PID1, PIF1, PIK3CG, PIK3R5, PIM2, PKDCC, PKHD1L1,
PLA2G2A, PLA2G2D, PLAC9, PLEK, PLEKHS1, PLIN1, PLPP4, PLPP7, PNLDC1, PNLIP, PNOC, PODN, POSTN, POU2AF1, POU3F1, PPBP, PPEF1, PPFIA2, PRDM8, PRELP, PRG4, PRIMA1, PRKCB, PRR5L, PRRX1,
PRRX2, PRSS1, PRSS2, PRSS3, PRSS3P2, PSAT1, PSTPIP1, PTGFR, PTH, PTH1R, PTHLH, PTPN22, PTPN5, PTPN7, PTPRC, PTPRN, PTPRZ1, PXDN, PYGM, PYHIN1, RAB33A, RADIL, RAG2, RARRES1, RASGRP2,
RASL11B, RASSF10, RASSF6, RBM24, RBP4, RCSD1, RELN, RET, RFLNA, RGS1, RGS13, RGS18, RGS2, RGS7BP, RGS8, RHOH, RNASE6, ROBO2, RORB, ROS1, RRAD, RSPO3, RTN1, RUFY4, RUNX3,
S100A2, S100A8, S100A9, SAA1, SAA2, SAMD3, SASH3, SCARA5, SCG2, SCIMP, SCML4, SCRG1, SDS, SELE, SELPLG, SEMA3C, SEMA3D, SEMA7A, SERPINA5, SERPINA9, SERPINE1, SERPINF1, SFRP2, SFRP4, SFRP5,
SFTPA1, SFTPA2, SFTPC, SGCG, SH2D1A, SH2D2A, SHH, SHOX2, SIT1, SIX1, SIX2, SLAMF1, SLAMF6, SLAMF7, SLAMF8, SLC18A2, SLC19A3, SLC1A2, SLC1A3, SLC1A7, SLC22A3, SLC24A2, SLC24A4, SLC2A12, SLC2A5,
SLC2A6, SLCO5A1, SLFN12, SLFN12L, SLITRK5, SLITRK6, SLN, SMOC2, SMPX, SMTNL2, SMYD1, SNAI2, SNX20, SOSTDC1, SOX3, SP140, SP140L, SPI1, SPN, SPON1, SPON2, SPRR1B, SRPX, SRPX2, SRRM4,
SST, ST8SIA1, STAB2, STAC2, STAP1, STEAP1, STEAP1B, STMN2, SUGCT, SV2B, SVEP1, SYNPO2L, SYT13, TAGAP, TAGLN, TASL, TBX15, TBX18, TBX21, TBX5, TCAP, TDO2, TENM2, TESPA1, TFAP2A,
TFEC, TFPI, TFPI2, TGFB3, TGFBI, TGM4, THBS1, THBS2, THEMIS, THRSP, TIFAB, TIGIT, TIMD4, TIPE3, TLL2, TLR6, TLR7, TLR8, TMEM119, TMEM132C, TMEM156, TMEM158, TMEM200B, TMEM45A, TNF,
TNFAIP3, TNFAIP6, TNFRSF13B, TNFRSF17, TNFRSF19, TNFRSF9, TNFSF11, TNFSF13B, TNFSF4, TNFSF8, TNIP3, TNNI2, TNNT3, TNXA, TNXB, TOX, TPO, TPSAB1, TPSB2, TRABD2B, TRAF3IP3, TRAT1, TRDN, TREML2, TRIM72,
TSLP, TSPAN11, TSPAN2, TSPAN8, TTC24, TTN, TUBB2B, TUNAR, TWIST1, TWIST2, TXLNB, UBD, UNC45B, UNC5A, UTS2, VASH2, VCAM1, VCAN, VGF, VGLL3, VIT, VMO1, VSIG4, VSNL1, WAS,
WDFY4, WIF1, WNT11, WNT2, WSCD2, WT1, XCL1, XCL2, XCR1, XIRP1, XIRP2, XPNPEP2, ZAP70, ZFHX4, ZMAT4, ZNF469, ZNF804B
